positive regulation of cortisol secretion
Canis lupus familiaris, Gene Ontology annotations

Any process that activates or increases the frequency, rate or extent of the regulated release of cortisol from a cell.

Identifier: GO:0051464
Synonyms: up regulation of cortisol secretion; up-regulation of cortisol secretion; upregulation of cortisol secretion
Parent terms: is a regulation of cortisol secretion; is a positive regulation of glucocorticoid secretion
Regulates: positively regulates cortisol secretion
Aspect: biological process
Evidence codes: IEA electronic annotation

Genes annotated directly (3):
- CRH (corticotropin releasing hormone): involved in, IEA
- GHRL (ghrelin and obestatin prepropeptide): involved in, IEA
- LOC106559928 (uncharacterized LOC106559928): involved in, IEA
